Organism: Arabidopsis thaliana
Source: Gene Ontology annotations
Aspect: biological process
Evidence codes: IBA biological aspect of ancestor; IDA direct assay; IEA electronic annotation; IMP mutant phenotype

Genes annotated directly (25):
- AT1G04970 (lipid-binding serum glycoprotein family protein): acts upstream of or within, IMP PMID:27273538 | involved in, IBA; IEA
- AT1G24145 (uncharacterized protein): involved in, IDA PMID:38049516
- AT1G36622 (uncharacterized protein): involved in, IDA PMID:38049516
- AT1G65481 (uncharacterized protein): involved in, IDA PMID:38049516
- AT2G24195 (uncharacterized protein): involved in, IDA PMID:38049516
- AT2G25297 (uncharacterized protein): involved in, IDA PMID:38049516
- AT3G02705 (ncRNA): involved in, IDA PMID:38049516
- AT3G13432 (uncharacterized protein): involved in, IDA PMID:38049516
- AT3G13437 (uncharacterized protein): involved in, IDA PMID:38049516
- AT3G20270 (lipid-binding serum glycoprotein family protein): acts upstream of or within, IMP PMID:27273538 | involved in, IBA; IEA
- AT3G56350 (Iron/manganese superoxide dismutase family protein): acts upstream of or within, IMP PMID:35193741
- AT4G09895 (ncRNA): involved in, IDA PMID:38049516
- AT4G20362 (ncRNA): involved in, IDA PMID:38049516
- AT5G08760 (uncharacterized protein): involved in, IDA PMID:38049516
- AT5G27765 (uncharacterized protein): involved in, IDA PMID:38049516
- AT5G36907 (uncharacterized protein): involved in, IDA PMID:38049516
- AT5G44563 (uncharacterized protein): involved in, IDA PMID:38049516
- AT5G44565 (uncharacterized protein): involved in, IDA PMID:38049516
- AT5G44567 (uncharacterized protein): involved in, IDA PMID:38049516
- AT5G44570 (uncharacterized protein): involved in, IDA PMID:38049516
- AT5G44572 (uncharacterized protein): involved in, IDA PMID:38049516
- AT5G44574 (uncharacterized protein): involved in, IDA PMID:38049516
- AT5G44585 (uncharacterized protein): involved in, IDA PMID:38049516
- AT5G51465 (uncharacterized protein): involved in, IDA PMID:38049516
- PKDM7D (Transcription factor jumonji (jmj) family protein / zinc finger (C5HC2 type) family protein): acts upstream of or within negative effect, IMP PMID:30712008

Further genes annotated to more specific terms (9):
RBOH F, HAOX2, ETR1, GOX2, GOX1, HAOX1, GOX3, RPH1, DGS1

GO term: reactive oxygen species biosynthetic process
The chemical reactions and pathways resulting in the formation of reactive oxygen species, any molecules or ions formed by the incomplete one-electron reduction of oxygen.
Identifier: GO:1903409
Synonyms: reactive oxygen species anabolism; reactive oxygen species biosynthesis; reactive oxygen species formation; reactive oxygen species synthesis
Parent terms: is a biosynthetic process; is a reactive oxygen species metabolic process
Child terms with annotated genes: hydrogen peroxide biosynthetic process (9)
